Phenotype: Vocal cord paresis
Organism: Homo sapiens
Source: Human Phenotype Ontology gene annotations
Decreased strength of the vocal folds.
Identifier: HP:0001604
Synonyms: Hoarse voice due to vocal cord paresis; Vocal cord paresis in severe cases; Weakness of the vocal cords
Parent terms: is a Vocal cord paralysis
Child terms with annotated genes: Unilateral vocal cord paresis (1); Bilateral vocal cord paresis (1)

Genes with this phenotype in their diseases (15):
- LONP1 (lon peptidase 1, mitochondrial): CODAS syndrome (OMIM:600373, 3/4)
- LRP12 (LDL receptor related protein 12): Oculopharyngodistal myopathy (ORPHA:98897, frequent)
- GDAP1 (ganglioside induced differentiation associated protein 1): Charcot-Marie-Tooth disease, axonal, with vocal cord paresis, autosomal recessive (OMIM:607706); Charcot-Marie-Tooth disease type 4A (ORPHA:99948, frequent); Autosomal recessive Charcot-Marie-Tooth disease with hoarseness (ORPHA:101097, frequent)
- TRPV4 (transient receptor potential cation channel subfamily V member 4): Charcot-Marie-Tooth disease axonal type 2C (OMIM:606071, 11/42)
- MATR3 (matrin 3): Vocal cord and pharyngeal distal myopathy (ORPHA:600, frequent)
- RILPL1 (Rab interacting lysosomal protein like 1): Oculopharyngodistal myopathy (ORPHA:98897, frequent)
- JAG1 (jagged canonical Notch ligand 1): Charcot-Marie-Tooth disease, axonal, Type 2HH (OMIM:619574, 8/8)
- PRX (periaxin): Charcot-Marie-Tooth disease type 4F (OMIM:614895, occasional)
- MFN2 (mitofusin 2): neuropathy, hereditary motor and sensory, type 6A (OMIM:601152, 4/10)
- SLC5A7 (solute carrier family 5 member 7): neuronopathy, distal hereditary motor, type 7A (OMIM:158580)
- NOTCH2NLC (notch 2 N-terminal like C): Oculopharyngodistal myopathy (ORPHA:98897, frequent)
- SH3TC2 (SH3 domain and tetratricopeptide repeats 2): Charcot-Marie-Tooth disease type 4C (ORPHA:99949, occasional)
- NUTM2B-AS1 (NUTM2B antisense RNA 1): Oculopharyngodistal myopathy (ORPHA:98897, frequent)
- ABCD3 (ATP binding cassette subfamily D member 3): Oculopharyngodistal myopathy (ORPHA:98897, frequent)
- GIPC1 (GIPC PDZ domain containing family member 1): Oculopharyngodistal myopathy (ORPHA:98897, frequent)

Further genes annotated to more specific terms (2):
DST, HAAO
